# Lack of T cell function

Organism: Homo sapiens
Source: DisGeNET, all sources
Class: Finding

Score 0.1 to 0.3 (7):
- ADA (adenosine deaminase)
- AK2 (adenylate kinase 2)
- JAK3 (Janus kinase 3)
- CIITA (class II major histocompatibility complex transactivator)
- RFX5 (regulatory factor X5)
- RFXAP (regulatory factor X associated protein)
- RFXANK (regulatory factor X associated ankyrin containing protein)

UMLS: C1849426
